Cerebral Ischemia
Homo sapiens, Harmonizome dataset DisGeNET Gene-Disease Associations

Link: https://www.disgenet.org/browser/0/1/0/C0917798
Set type: disease
Association: gene-disease associations curated from genetic association studies
Measurement: genetic association by data aggregation from genome-wide association and other genetic association studies

Genes (112):
- ACE (angiotensin I converting enzyme)
- ADD3 (adducin 3)
- ALB (albumin)
- APP (amyloid beta precursor protein)
- ASIC1 (acid sensing ion channel subunit 1)
- ATXN2 (ataxin 2)
- BAZ1B (bromodomain adjacent to zinc finger domain 1B)
- BBC3 (BCL2 binding component 3)
- BDNF (brain derived neurotrophic factor)
- BRAF (B-Raf proto-oncogene, serine/threonine kinase)
- C4A (complement C4A (Chido/Rodgers blood group))
- CASP3 (caspase 3)
- CASP9 (caspase 9)
- CAT (catalase)
- CBS (cystathionine beta-synthase)
- CCL11 (C-C motif chemokine ligand 11)
- CCL2 (C-C motif chemokine ligand 2)
- CCL3 (C-C motif chemokine ligand 3)
- CCL4 (C-C motif chemokine ligand 4)
- CCR1 (C-C motif chemokine receptor 1)
- CCR4 (C-C motif chemokine receptor 4)
- CEBPB (CCAAT enhancer binding protein beta)
- CHRM1 (cholinergic receptor muscarinic 1)
- CLIP2 (CAP-Gly domain containing linker protein 2)
- CTLA4 (cytotoxic T-lymphocyte associated protein 4)
- CTNNB1 (catenin beta 1)
- CXCL10 (C-X-C motif chemokine ligand 10)
- CYCS (cytochrome c, somatic)
- DIABLO (diablo IAP-binding mitochondrial protein)
- DYNLL1 (dynein light chain LC8-type 1)
- EGR1 (early growth response 1)
- ELN (elastin)
- ERAP1 (endoplasmic reticulum aminopeptidase 1)
- F2 (coagulation factor II, thrombin)
- F5 (coagulation factor V)
- FAS (Fas cell surface death receptor)
- FBN2 (fibrillin 2)
- GCDH (glutaryl-CoA dehydrogenase)
- GPX1 (glutathione peroxidase 1)
- GTF2I (general transcription factor IIi)
- GTF2IRD1 (GTF2I repeat domain containing 1)
- HIF1A (hypoxia inducible factor 1 subunit alpha)
- HLA-B (major histocompatibility complex, class I, B)
- HLA-DPA1 (major histocompatibility complex, class II, DP alpha 1)
- HLA-DPB1 (major histocompatibility complex, class II, DP beta 1)
- ICAM1 (intercellular adhesion molecule 1)
- IKBKG (inhibitor of nuclear factor kappa B kinase regulatory subunit gamma)
- IL10 (interleukin 10)
- IL10RB (interleukin 10 receptor subunit beta)
- IL12A (interleukin 12A)
- IL12B (interleukin 12B)
- IL12RB1 (interleukin 12 receptor subunit beta 1)
- IL17A (interleukin 17A)
- IL17RA (interleukin 17 receptor A)
- IL18 (interleukin 18)
- IL1A (interleukin 1 alpha)
- IL1B (interleukin 1 beta)
- IL1RN (interleukin 1 receptor antagonist)
- IL23R (interleukin 23 receptor)
- IL6 (interleukin 6)
- JAK2 (Janus kinase 2)
- JUN (Jun proto-oncogene, AP-1 transcription factor subunit)
- KLRC4 (killer cell lectin like receptor C4)
- LIMK1 (LIM domain kinase 1)
- MAP2K1 (mitogen-activated protein kinase kinase 1)
- MAPK1 (mitogen-activated protein kinase 1)
- MAPK3 (mitogen-activated protein kinase 3)
- MEFV (MEFV innate immunity regulator, pyrin)
- MLX (MAX dimerization protein MLX)
- MMP9 (matrix metallopeptidase 9)
- MPO (myeloperoxidase)
- MT-CO1 (mitochondrially encoded cytochrome c oxidase I)
- MT-CO2 (mitochondrially encoded cytochrome c oxidase II)
- MT-CO3 (mitochondrially encoded cytochrome c oxidase III)
- MT-ND1 (mitochondrially encoded NADH dehydrogenase 1)
- MT-ND4 (mitochondrially encoded NADH dehydrogenase 4)
- MT-ND5 (mitochondrially encoded NADH dehydrogenase 5)
- MT-ND6 (mitochondrially encoded NADH dehydrogenase 6)
- MTHFR (methylenetetrahydrofolate reductase)
- MYH7 (myosin heavy chain 7)
- NAGS (N-acetylglutamate synthase)
- NFKB1 (nuclear factor kappa B subunit 1)
- NFKBIA (NFKB inhibitor alpha)
- NOS2 (nitric oxide synthase 2)
- NOTCH3 (notch receptor 3)
- PARP1 (poly(ADP-ribose) polymerase 1)
- PIK3CA (phosphatidylinositol-4,5-bisphosphate 3-kinase catalytic subunit alpha)
- PLAT (plasminogen activator, tissue type)
- PLAU (plasminogen activator, urokinase)
- PRTN3 (proteinase 3)
- PTGS2 (prostaglandin-endoperoxide synthase 2)
- PTPN22 (protein tyrosine phosphatase non-receptor type 22)
- RB1 (RB transcriptional corepressor 1)
- RELA (RELA proto-oncogene, NF-kB subunit)
- RFC2 (replication factor C subunit 2)
- SCNN1A (sodium channel epithelial 1 subunit alpha)
- SCNN1B (sodium channel epithelial 1 subunit beta)
- SCNN1G (sodium channel epithelial 1 subunit gamma)
- SELE (selectin E)
- SH2B3 (SH2B adaptor protein 3)
- SOD1 (superoxide dismutase 1)
- SOD2 (superoxide dismutase 2)
- STAT3 (signal transducer and activator of transcription 3)
- STAT4 (signal transducer and activator of transcription 4)
- TBL2 (transducin beta like 2)
- TLR4 (toll like receptor 4)
- TNF (tumor necrosis factor)
- TNFRSF1A (TNF receptor superfamily member 1A)
- TNFRSF1B (TNF receptor superfamily member 1B)
- TP53 (tumor protein p53)
- UBAC2 (UBA domain containing 2)
- UCP2 (uncoupling protein 2)
